# negative regulation of mapk cascade

Organism: Homo sapiens
Source: Harmonizome dataset GO Biological Process Annotations 2015
Set type: biological process

Any process that stops, prevents, or reduces the frequency, rate or extent of signal transduction mediated by the MAPKKK cascade. (Gene Ontology, GO_0043409)

Genes (134):
DACT1 SORL1 CAV1 NLRP6 CBLC SPRY4 CAV3 PSMD10 LIF LEMD2 INPP5K DUSP3 PTPN6 RGS14 SFRP5 LAX1 RGS4 GBA1 PINK1 CSK APOE VRK3 IGF1R TBC1D10C HYAL2
AMBP MBIP PTPN2 FOXM1 PRKN LMO3 SFRP1 AKT1 STK38 PIN1 RAPGEF1 TSC2 ADIPOQ NF1 NHERF1 RPS6KA6 ITGB1BP1 WNK2 PPP2CA DUSP2 DUSP22 IGBP1 DUSP6 NLRP12 IRAK3
DUSP26 DUSP8 PTPN1 DUSP21 RGS3 ANKRD26 TP73 BMP4 SPRED1 KLF4 NCOR1 SPRY1 ASH1L PBK PDCD4 MYC TAOK3 PER1 SPRY2 GPS2 PAQR3 FKTN SPRED2 PRKCD CNKSR3
DAB2IP GSK3B RANBP9 LYN DUSP1 UCHL1 PAFAH1B1 NUP62 DAG1 DUSP5 PTPRJ CD300A GSTP1 IL1B SFRP2 MAPK8IP1 P2RX7 ABL1 DNAJA1 PPP2R1A RGS2 C1QL4 NF2 MISO1 BMP7
IGF1 GPS1 RNF149 FOXO1 HMGCR APC DUSP18 DUSP19 SPRED3 MECOM PPEF2 DUSP10 DUSP14 FLCN ZNF675 HIPK3 MARVELD3 PTPRR TLR4 ZMYND11 DUSP9 PRKCA AIDA SMPD1 DUSP7
DUSP16 NDRG2 SERPINB3 TNIP1 DUSP4 F2RL1 MEN1 ITCH HDAC3

Link: http://amigo.geneontology.org/amigo/term/GO:0043409
